U6 snRNA 3'-end processing
Xenopus laevis, Gene Ontology annotations

Any process involved in forming the mature 3' end of a U6 snRNA molecule.

Identifier: GO:0034477
Synonyms: U6 snRNA 3' end processing
Parent terms: is a snRNA 3'-end processing
Aspect: biological process
Evidence codes: IEA electronic annotation

Genes annotated directly (1):
- usb1.L (U6 snRNA biogenesis phosphodiesterase 1 L homeolog): acts upstream of or within, IEA
